Organism: Mus musculus
Source: UniBind robust binding sites (part 1 of 2)
Method: ChIP-seq peaks with a well-placed motif match, within 1000 bases of a transcription start site; from most of the collection's experiments

Genes with a site, most supported first (5191):
Slc67a2, Mir6352, Gm28199, Polr2a, ENSMUSG00000084978, Rab10os, Tef, Gm15885, Esrra, Entpd1, ENSMUSG00000085010, ENSMUSG00000085317, Blcap, Wwtr1, Tet2, Gm42567, ENSMUSG00000106691, Zfp384, ENSMUSG00000030337, Emc10, Garin5a, Rnf169, Rras2, Clcn3, ENSMUSG00000045746,
Ell, Mphosph6, ENSMUSG00000074065, Fez1, Uba1, ENSMUSG00000093843, Htr2b, Phlpp1, Gm20753, Pou2f1, Gm47768, Gm32468, ENSMUSG00000083017, Gm11537, Fbxo47, Gm11630, Aarsd1, Gm47733, ENSMUSG00000114639, Gm19883, Tyw2, Cbx6, 8430426J06Rik, Phf21b, Cntn1,
Fzd8, Tcf4, Tut1, Tle4, Carlr, Fam219a, Dnai1, 5830416I19Rik, Crlf2, E130006D01Rik, Kdm2b, Prkrip1, Mepce, Zcwpw1, ENSMUSG00000107584, Zfp428, Apba2, 2900076A07Rik, 5430403N17Rik, Steep1, Dyrk3, Gm4258, Rabgap1l, Gal3st1, Zmiz2,
Aipl1, Pipox, ENSMUSG00000102315, ENSMUSG00000095519, Ighv1-74, ENSMUSG00000096150, Gm48056, Gm26660, Mcpt-ps1, Gm18152, Pdzrn4, Gxylt1, Tmprss7, Gm37555, ENSMUSG00000088480, Apc, Or5b98, Pax2, Or8u9, Fnbp4, Katnbl1, Gm38221, Ahcy, ENSMUSG00000109877, Trp53rkb,
Gm11472, Pgm1, Pde4b, ENSMUSG00000087768, Srpk2, Dthd1, ENSMUSG00000094377, ENSMUSG00000096243, Prickle2, Slco1a6, Rras, Tmc3, Gpm6a, Gabarapl2, Raver1, ENSMUSG00000086016, ENSMUSG00000111497, Cdh20, Serpinb5, Opn3, Chml, Arid5b, Gm30539, Atp1b2, Osbpl7,
Gm11574, LOC666331, Nt5c, ENSMUSG00000096633, Hdac9, Gm46317, Akap6, Max, Gm19554, Jag2, Ighv1-16, Ighv1-67, Lgals8, Ripor2, Gas1, Gm48488, ENSMUSG00000114401, Gm807, ENSMUSG00000089840, ENSMUSG00000101797, Rimoc1, Gm2093, Ttc33, ENSMUSG00000087532, ENSMUSG00000115761,
Gm49409, ENSMUSG00000099958, Tob2, Gm49476, Pou6f1, Gm49492, Clec16a, Nectin3, Ift57, Jam2, ENSMUSG00000096780, Wfikkn1, Diaph1, Gm50142, Lipg, Sall3, Gm27239, Rbm4b, ENSMUSG00000043488, Neat1, ENSMUSG00000100417, Ablim1, Sephs1, C230014O12Rik, Creb3l1,
Lgr4, Rassf2, Rbm46, Kcnd3os, Col25a1, Bmpr1b, ENSMUSG00000088367, ENSMUSG00000088295, ENSMUSG00000095676, Pank4, Gm15611, Dnd1-ps, Ephb4, Gm43690, 8030453O22Rik, Gadd45a, E230016M11Rik, Gm25054, ENSMUSG00000040078, Parp11, H4c16, Gm43969, St8sia1, Ercc2, Megf8,
Gm26604, Rgma, A730056A06Rik, Sntb2, ENSMUSG00000110498, Plppr2, Tirap, Clstn2, Vma21, Gm10222, Gm28439, Gm28437, Gm28438, Dst, Map4k4, ENSMUSG00000060424, ENSMUSG00000094497, Gm28320, Akap19, Gtf3c3, Gm37039, Idh1, ENSMUSG00000094050, Gm37114, Rhbdd1,
Gm15699, Kcnt2, Cop1, Prrx1, Gm26665, Ufc1, Nhlh1, Gm36937, Fmn2, Gm17967, ENSMUSG00000102276, ENSMUSG00000094131, ENSMUSG00000110983, Gm25682, Gm47687, ENSMUSG00000046463, Egr2, Gm20609, Pwp1, Syn3, ENSMUSG00000110794, Mgat4c, Myl6, Hormad2, Spred2,
Npm1, Zfp354b, Trim17, H2ac25, H2bc26, ENSMUSG00000106175, Myh13, Snord118, Gm12306, Smim48, Abr, Zfp207, ENSMUSG00000088091, Tmem100, ENSMUSG00000085578, 4833417C18Rik, Prr15l, Thra, Coa3, Cntd1, ENSMUSG00000064702, Tmub2, Myl4, Gm22711, ENSMUSG00000105884,
1810010H24Rik, Gm11691, ENSMUSG00000081376, H3f3b, Pfn4, Fam228b, Gm19220, Gm33680, Gm36971, G2e3, ENSMUSG00000096349, Rpl31-ps17, ENSMUSG00000099250, ENSMUSG00000105145, ENSMUSG00000105398, Gm8075, ENSMUSG00000113817, Gm16085, ENSMUSG00000112971, Eif5, ENSMUSG00000095130, Ighv1-82, Ighv1-84, Zfp386, ENSMUSG00000088797,
H2ac15, H2bc15, ENSMUSG00000105580, H2bc4, H2ac6, ENSMUSG00000104997, Sox4, A330102I10Rik, E2f3, Nqo2, Tfap2a, Gm5083, Grk6, Neurog1, Gm55122, Tmem167, Xrcc4, Tnpo1, Ccnb1, Pde4d, ENSMUSG00000109853, Polr3a, ENSMUSG00000048628, ENSMUSG00000089887, Parp2,
Rpph1, Cpap, Btf3-ps18, Mir124a-1, Gm49165, Gm49164, Pcdh8, Gm49045, Diaph3, Gm37910, Slitrk6, ENSMUSG00000097452, ENSMUSG00000115355, Myo10, Ywhaz, Gm15941, Samd12, Ly6e, Spatc1, ENSMUSG00000092920, ENSMUSG00000115946, Mpst, Npcd, Rpl3, ENSMUSG00000105167,
ENSMUSG00000078847, Mrtfb, Gnb1l, Rtl10, St6gal1, BC106179, Qtrt2, Gm25723, Vgll3, Rcan1, Gm16168, Sod2, Gm49955, Gm49956, Pkmyt1, Gm50026, Trerf1, Rasgrp3, Gm26124, Cabyr, Gm41693, Gm50199, Sema6a, ENSMUSG00000118153, ENSMUSG00000088144,
Adnp2, Gm50423, Coro1b, Slc22a12, Rtn3, Asah2, Atad1, Ldb1, Gm13219, Arhgap21, Gm13375, Notch1, ENSMUSG00000084938, 4930555B11Rik, Scn1a, Gm28640, Ptprj, Pax6, Fam98b, Zfp106, Snap25, Mkks, Slx4ip, Gm56450, Otor,
Insm1, 5430405H02Rik, Zhx3, Gm29229, Trp53rka, Sall4, Cables2, Gid8, Dido1, ENSMUSG00000082766, Gm42774, Mynn, Gm43203, ENSMUSG00000074603, ENSMUSG00000105444, Sucnr1, Mir8120, 4930402C01Rik, Gria2, Trim2, ENSMUSG00000065236, Them4, Gm42743, Gm20628, H2bc18,
ENSMUSG00000095701, ENSMUSG00000104973, Lrif1, ENSMUSG00000088185, Gm43435, Cisd2, Gm10636, Coq3, Dnajb5, Shb, Ecpas, Slc31a2, Dynlt5, Tmem61, Txndc12, Btf3l4, Mast2, ENSMUSG00000094405, Rpa2, Gm22656, 3110082J24Rik, Slc35f6, Mir5625, Gm43791, Lgi2,
Cckar, Tbc1d19, Klhl5, ENSMUSG00000085858, ENSMUSG00000067101, ENSMUSG00000106028, Gm43119, Gm43758, Tmem119, Mmp17, Mir7228, Ttyh3, Radil, Foxp2, Pot1a, Creb3l2, Rny1, Mir704, Mob1a, Nagk, Tia1, ENSMUSG00000045095, ENSMUSG00000088699, Gm43946, Chl1,
Slc25a18, Grcc10, Rnu7, Tspan11, Gm55414, Lockd, H2aj, ENSMUSG00000105415, ENSMUSG00000097266, Zfp61, Dll3, Actn4, Prodh2, ENSMUSG00000087914, Zfp175, Kash5, Grwd1, ENSMUSG00000110020, Mir344c, Gm44902, Polg, ENSMUSG00000108599, Zfand6, 2610206C17Rik, Usp35,
Anapc15, Polr3e, Prkcb, Gm45847, Gm45846, Ing1, Snord13, Tti2, Smim18, Wwc2, Hand2os1, ENSMUSG00000109930, Psd3, Ints10, ENSMUSG00000111594, Zfp964, Armc6, Sugp2, Jund, ENSMUSG00000080058, ENSMUSG00000090778, Gm52979, Clec18a, Cntnap4, Gm26994,
Zcchc14, Gm27030, Cbfa2t3, Egln1, Birc2, Sesn3, Yipf2, Timm29, Hepacam, Gm48565, Pou2f3, Kmt2a, ENSMUSG00000110773, Gm22805, Zw10, ENSMUSG00000105991, ENSMUSG00000032048, Acsbg1, Commd4, 4930461G14Rik, Hcn4, B930092H01Rik, Gm34424, ENSMUSG00000095738, Tcf12,
Rsl24d1, C920006O11Rik, Gm2109, Gm39456, Fyco1, Ints6l, Mir672, Mid1, G530011O06Rik, Gm29171, Gm28885, Xkr4, Rp1, Gm16041, St18, Vxn, Vcpip1, Gm39590, Snord87, Snhg6, Slco5a1, ENSMUSG00000095853, Eya1, Gm28095, Eloc,
D030040B21Rik, Gdap1, Gm28785, Gm45784, Gm28756, Tfap2b, ENSMUSG00000089914, Paqr8, Rims1, B3gat2, Smap1, Col19a1, Adgrb3, Gm9884, Gm37522, Phf3, Prim2, 1700001G17Rik, Zfp451, Bend6, Gm8022, Ankrd39, Sema4c, Fam178b, Gm38115,
Inpp4a, ENSMUSG00000102231, Tsga10, Chst10, Gm23722, Gm28140, Gm26352, Ercc5, 4930521E06Rik, Slc40a1, Dnah7b, Gm28055, Hibch, Asnsd1, Gm28551, Asdurf, Coq10b, ENSMUSG00000103030, Hspd1, Hspe1, Plcl1, Gm36986, 1700066M21Rik, 4930558J18Rik, Spats2l,
Kctd18, Orc2, Gm15834, Als2, Gm37737, Nop58, Gm37977, Ica1l, Cyp20a1, ENSMUSG00000103215, Gm38075, Cmklr2, Zdbf2, ENSMUSG00000092705, Pikfyve, Map2, Acadl, ENSMUSG00000095282, Gm16076, Vwc2l, ENSMUSG00000093956, Tmem169, Pecr, Xrcc5, Smarcal1,
ENSMUSG00000110712, Aamp, Pnkd, Gm37503, Cnot9, Usp37, Ttll4, Gm16582, Cfap65, Abcb6, Dnpep, Speg, Gmppa, Gm28387, Acsl3, Utp14b, 2310015K22Rik, Nyap2, ENSMUSG00000104493, Gm28942, ENSMUSG00000100744, Agfg1, ENSMUSG00000093782, ENSMUSG00000101784, Slc19a3,
Mir6353, Gm37738, Slc16a14, A630001G21Rik, Itm2c, Ptma, Gm37541, Spp2, Lrrfip1, Hes6, Per2, Asb1, Hdac4, Crocc2, Sned1, Septin2, Hdlbp, Sept2, Stk25, Gm28536, Thap4, Ing5, D2hgdh, 4930440C22Rik, St8sia4,
Gm37761, ENSMUSG00000089782, B230216N24Rik, Gm29461, Gm29013, Gm37934, Dsel, Gm24030, Rnu4atac, ENSMUSG00000107722, Clasp1, Gm29454, Ralb, ENSMUSG00000091876, ENSMUSG00000101224, Dbi, 3110009E18Rik, ENSMUSG00000099957, Zranb3, R3hdm1, Dars1, Cxcr4, Gm36951, Gm37064, Rab29,
Nucks1, Lemd1, Blacat1, Mir135b, Rbbp5, 6030442K20Rik, Nfasc, Plekha6, ENSMUSG00000103166, Tmem183a, Cyb5r1, Kdm5b, Ube2t, Elf3, Ipo9, Gm37799, Zfp281, Platr23, ENSMUSG00000102738, ENSMUSG00000104118, ENSMUSG00000102277, Mir181b-1, Mir181a-1, ENSMUSG00000098206, Nek7,
Lhx9, 2310009B15Rik, 4930596I21Rik, Gm43544, Gm38266, B3galt2, Brinp3, ENSMUSG00000096851, Rnf2, Edem3, Rgs8, Gm29529, A830008E24Rik, Stx6, Cep350, ENSMUSG00000102833, Ralgps2, ENSMUSG00000101905, Gm28694, ENSMUSG00000087632, ENSMUSG00000049881, Cryzl2, Brinp2, Tnr, Cacybp,
4933417C20Rik, Gas5, Gm26224, Gm22357, Snord78, Gm22489, Gm23212, Gm37634, Prdx6, Tnfsf18, Suco, Myoc, Gm37644, Ntmt2, Kifap3, Ccdc181, Mpc2, Dcaf6, Gm37982, Rxrg, ENSMUSG00000103463, Gm37839, Rgs4, Gm15852, Hsd17b7,
3110045C21Rik, Ddr2, ENSMUSG00000053925, Tomm40l, Ndufs2, Tstd1, Alyref2, ENSMUSG00000094668, Gm37450, Vangl2, Apcs, Or6k6, Grem2, Rgs7, Pld5, Sdccag8, Cep170, ENSMUSG00000093132, Gm37706, Gm26801, Zbtb18, Cox20, ENSMUSG00000086350, Smyd3, Ahctf1,
ENSMUSG00000073486, Cdc42bpa, Gm37768, H3f3a, H3f3aos, Pycr2, Cnih4, ENSMUSG00000102234, Susd4, ENSMUSG00000094807, Taf1a, ENSMUSG00000103451, Gm38155, Gm55759, Esrrg, 9330162B11Rik, Gm37422, ENSMUSG00000102246, Nek2, Gm38037, A730013G03Rik, Sertad4, Gm15867, A130010J15Rik, ENSMUSG00000103776,
Gm37027, Cr1l, ENSMUSG00000080655, Plekhg1, Syne1, Fbxo5, Ipcef1, Pcmt1, Ginm1, B430219N15Rik, Sash1, ENSMUSG00000053980, Gm48281, Utrn, ENSMUSG00000098635, Phactr2, Aig1, Hivep2, Gm47710, Gm47760, Abracl, Ect2l, Ccdc28a, ENSMUSG00000096977, Nhsl1,
Hebp2, Tnfaip3, Map3k5, ENSMUSG00000111447, Pde7b, Gm26577, Myb, Hbs1l, 4930455C13Rik, Gm48386, Sgk1, ENSMUSG00000044268, Raet1e, H60b, Gm40614, Epb41l2, ENSMUSG00000111950, Gm54624, Mtcl3, ENSMUSG00000056316, Hint3, ENSMUSG00000110744, Hddc2, Gm48093, Gm47702,
Nkain2, Trdn, Gm47911, Calhm5, Calhm6, Gm26564, Tspyl4, Nt5dc1, Marcks, Lama4, Fam229b, Rev3l, Gtf3c6, ENSMUSG00000065870, Snord3a, Amd1, Wasf1, Cdc40, Fig4, Ak9, Zbtb24, Cep57l1, Sesn1, Nr2e1, Ostm1,
Scml4, Pdss2, Gm47857, ENSMUSG00000111377, Prep, Popdc1, Lin28b, ENSMUSG00000098993, ENSMUSG00000094681, Gm47018, Grik2, Rps19-ps10, Cep85l, Asf1a, Mcm9, Fabp7, Lims1, Gm18042, Micu1, ENSMUSG00000091184, Spock2, Mir6408, Pldi, Gm47594, Rufy2,
Hnrnph3, Pbld2, Mypn, Lrrtm3, 4930407I19Rik, 1110002J07Rik, Gm26576, Jmjd1c, Gm16212, Ank3, Fam13c, Gm33979, Gm48025, C730027H18Rik, Zwint, Gm15397, Pcdh15, Cabin1, Gstt2, Gm16220, Slc19a1, Col18a1, Pttg1ip, Pfkl, Gatd3a,
Trappc10, Rrp1, Madcam1, Rnf126, Prss57, Arid3a, Tmem259, ENSMUSG00000095615, Stk11, Rps15, Uqcr11, Tcf3, Sf3a2, Plekhj1, Oaz1, Lmnb2, Gng7, Thop1, Eef2, Dapk3, ENSMUSG00000053603, Hmg20b, Tle6, Sirt6, ENSMUSG00000112110,
Uqcc6, Gm47561, Chst11, 1500009L16Rik, ENSMUSG00000111699, Polr3b, ENSMUSG00000097309, Rfx4, Abtb3, Prdm4, Rtcb, 1700113H08Rik, 4930555G07Rik, Gnptab, Gm4925, Utp20, Actr6, Anks1b, Ikbip, Apaf1, Gm47084, ENSMUSG00000098394, ENSMUSG00000099136, Rmst, ENSMUSG00000098891,
Lta4h, Vezt, Gm49628, Ndufa12, Gm16155, Cep83, Cep83os, ENSMUSG00000089146, Gm29684, Gm33377, ENSMUSG00000117008, Gm48427, Gm33782, Gm48505, Dusp6, LOC118567817, Gm48085, Cep290, Tmtc3, Rlig1, Lrriq1, Gm15666, Tmtc2, Gm15663, Gm29685,
Brcc3dc, Nav3, Bbs10, Nap1l1, Gm19005, Kcnc2, Atxn7l3b, ENSMUSG00000097185, Trhde, ENSMUSG00000084865, Cnot2, Gm31593, Cpsf6, Gm48903, ENSMUSG00000112796, Nup107, Rap1b, Gm37852, Cand1, Grip1, Helb, ENSMUSG00000088924, Gm38289, Lemd3, D930020B18Rik,
Srgap1, ENSMUSG00000111952, Mir6412, Usp15, ENSMUSG00000099088, Gm4129, Tafa2, ENSMUSG00000089619, Gm47966, Arhgef25, Mars1, ENSMUSG00000098057, R3hdm2, Lrp1, Hsd17b6, Timeless, Cnpy2, Erbb3, Ikzf4, Cdk2, Pmel, Dnajc14, Tmem198b, Or6c205, Or6c206,
Or6c3, ENSMUSG00000112195, Pisd-ps1, Sfi1, Limk2, Selenom, Zmat5, Uqcr10, Ewsr1, Rhbdd3, Gm25142, Xbp1, Urgcp, Dbnl, Polm, Ogdh, Ppia, H2az2, ENSMUSG00000079988, Igfbp3, Hus1, Zpbp, 1700042O10Rik, ENSMUSG00000064746, Sec61g,
Fbxo48, Eldr, Pno1, Dnaaf10, Etaa1, ENSMUSG00000086468, Sertad2, Aftph, Lgalsl, Peli1, Ehbp1, Gm12052, Zrsr1, Rel, ENSMUSG00000055010, ENSMUSG00000085167, Gm10466, ENSMUSG00000082243, Rps27a, Clhc1, Sptbn1, Acyp2, ENSMUSG00000087474, Asb3, Gpr75,
Nsg2, Snrnp25, Nprl3, Tlx3, Gm12116, ENSMUSG00000069913, Kcnip1, ENSMUSG00000085240, Gm12120, Insyn2b, Spdl1, Tenm2, Gm12131, Mat2b, Nudcd2, Hmmr, Ccng1, Gabrg2, Gm12147, Gm12148, Ccnjl, Ublcp1, Ebf1, Gm37695, Cyfip2,
Rack1, Gm25296, Trim41, Trim7, Cdk2ap1rt, Gm16170, Zfp62, Tbc1d9b, Mrnip, Hnrnph1, Rufy1, Zfp354c, Zfp879, Nhp2, ENSMUSG00000108218, Gm12212, Kif3a, A430108G06Rik, Irf1, Tnip1, Sparc, Atox1, Mrpl22, Zfp692, Sh3bp5l,
Zfp672, Or2t47, Gm12259, Zfp39, ENSMUSG00000086063, Iba57, Wnt9a, Zkscan17, 4933439C10Rik, Rai1, Mir6921, Tom1l2, Gid4, Atpaf2, Llgl1, Top3a, Smcr8, Natd1, Usp22, Aldh3a2, Mapk7, Prpsap2, Specc1, Zfp287, Elac2,
ENSMUSG00000085926, Tmem220, Adprm, Sco1, Myh3, Usp43, Stx8, Cfap52, Ccdc42, Ccdc42os, Ctc1, Borcs6, ENSMUSG00000072809, Per1, Kcnab3, Rnf227, Cyb5d1, Naa38, ENSMUSG00000086591, Dnah2, Eif4a1, Nlgn2, Tmem256, Plscr3, Dlg4,
Slc16a13, Arrb2, Rabep1, Dhx33, ENSMUSG00000085230, 9230020A06Rik, Gm22927, Tax1bp3, Emc6, Pafah1b1, Mettl16, Rilp, Slc43a2, Pitpna, Timm22, Abhd15, Slc46a1, Nf1, ENSMUSG00000084969, Utp6, Crlf3, Rnf135, Rhot1, Rhbdl3, Cdk5r1,
Asic2, Cct6b, Zfp830, Slfn8, Ddx52, Appbp2, Appbp2os, Vmp1, Ptrh2, Cltc, Dhx40, Gdpd1, Gm11479, Trim37, Gm11491, ENSMUSG00000095969, ENSMUSG00000098943, ENSMUSG00000105025, ENSMUSG00000099291, ENSMUSG00000104856, ENSMUSG00000098641, ENSMUSG00000104896, ENSMUSG00000098925, ENSMUSG00000105115, ENSMUSG00000108634,
ENSMUSG00000081304, C030037D09Rik, Gm22534, Ankfn1, Tom1l1, Ankrd40, Acsf2, Pdk2, Itga3, Fam117a, Gm11521, Spop, Ngfr, Phb1, Ube2z, Atp5mc1, ENSMUSG00000075589, Hoxb1, Snx11, ENSMUSG00000081249, Cdk5rap3, D030028A08Rik, Gm11532, Scrn2, Npepps,
Gm11592, Psmb3, B230217C12Rik, Cacnb1, Gm11629, Cdk12, Stard3, 1700003D09Rik, Zpbp2, Msl1, Gm12359, Casc3, Top2a, Krt222, Krt24, Krt10, Gm11940, Gm14182, Krtap31-3, Gm11597, Eif1, Gast, Odad4, Hspb9, Rab5c,
Stat3, Atp6v0a1, Psmc3ip, Plekhh3, Ezh1, Vat1, ENSMUSG00000065820, Dusp3, Cfap97d1, Rundc3a, Gm25337, Gm11627, ENSMUSG00000086283, Nmt1, Hexim1, Arhgap27, Gosr2, C130046K22Rik, Nsf, Cdc27, Gm11622, Mettl2, Marchf10, Dcaf7, Taco1,
ENSMUSG00000085255, Pecam1, Polg2, Mir3064, Bptf, Gm11714, Psmd12, Prkca, Cep112, Rgs9, Map2k6, Kcnj16, ENSMUSG00000078251, Slc39a11, Sstr2, Vcf1, Cpsf4l, Btbd17, Kctd2, Atp5pd, Nup85, Mif4gd, Grb2, Recql5, Sap30bp,
Fbf1, Acox1, Ten1, Cdk3, Jmjd6, Mettl23, Mgat5b, Sec14l1, Tnrc6c, Cyth1, Gm11749, Rbfox3, Cbx2, Cbx4, ENSMUSG00000085548, Alyref, Anapc11, Pcyt2, Aspscr1, Dus1l, Ccdc57, Gm28192, Gm11774, Cybc1, Narf,
Foxk2, Wdr45b, Rab40b, Gm29513, Rab10, Dtnb, Gm31938, Itsn2, Gm3625, Hs1bp3, ENSMUSG00000111889, Wdr35, Gm40271, Mycn, Ddx1, Gm4804, Rock2, Atp6v1c2, Gm9269, Asap2, Gm48896, Id2, ENSMUSG00000113669, Gm47713, Rnf144a,
Mir6538, Cmpk2, ENSMUSG00000094002, Sox11, ENSMUSG00000113616, Eipr1, ENSMUSG00000113544, Myt1l, Pxdn, 2310016D03Rik, Lamb1, Dld, Dus4l, Cog5, Gpr22, Prkar2b, Nampt, Atxn7l1, Agr2, Tspan13, Crppa, Dgkb, Etv1, ENSMUSG00000113343, Lrrn3,
Gm47030, Nova1, ENSMUSG00000112651, 1810007C17Rik, Scfd1, Arhgap5, ENSMUSG00000064489, ENSMUSG00000064663, Eapp, Baz1a, Gm20403, Mipol1, Gm22973, Gm7753, Gm527, Fancm, Gm47454, Lrr1, Gm49384, Nemf, Vcpkmt, Sos2, Nin, Actr10, Dact1,
ENSMUSG00000113278, ENSMUSG00000114028, Jkamp, Six4, Snapc1, Dbpht2, Wdr89, Sgpp1, Tex21, Hspa2, 4930426I24Rik, ENSMUSG00000073000, Fntb, Pals1, Pigh, Rad51b, Zfyve26, 9430078K24Rik, Exd2, Ccdc177, Ttc9, Gm47080, Rbm25, Gm29361, Ptgr2,
Entpd5, Prox2, Mlh3, Acyp1, ENSMUSG00000091942, Sptlc2, Gm37980, Nrxn3, Tshr, Sel1l, Gm18500, Gm48015, Gm35274, Gpr65, Gm47346, Spata7, Eml5, 1700064M15Rik, Efcab11, Tdp1, Psmc1, Gm10433, Gm48296, ENSMUSG00000077058, Fbln5,
Cpsf2, Ndufb1, Cox8c, Unc79, Otub2, Ddx24, Serpina3h, Gm47650, Vrk1, ENSMUSG00000097847, ENSMUSG00000089517, Gm37899, Mir544, Mirg, ENSMUSG00000099224, ENSMUSG00000113193, ENSMUSG00000113605, 9230104M06Rik, Ighv15-1, Ighv14-4, Ighv6-4, ENSMUSG00000094694, Ighv1-12, Gm54637, ENSMUSG00000102587,
ENSMUSG00000102773, ENSMUSG00000103790, ENSMUSG00000095761, ENSMUSG00000102952, ENSMUSG00000103395, ENSMUSG00000102512, ENSMUSG00000102281, ENSMUSG00000095923, ENSMUSG00000103873, ENSMUSG00000102991, Ighv1-42, Ighv1-47, Ighv1-63, Ighv1-64, Ighv1-68, ENSMUSG00000106420, ENSMUSG00000096074, Ighv1-77, ENSMUSG00000105123, ENSMUSG00000094075, ENSMUSG00000105605, Sp8, Akr1e1, ENSMUSG00000094772, ENSMUSG00000077971,
Gm48253, Wdr37, Idi1, Gm48574, Gtpbp4, Gm48888, Mtr, Heatr1, Ero1b, Gm18262, ENSMUSG00000084734, Gm48682, Tbce, Hecw1, Gm48621, Vps41, Sfrp4, Gm47606, ENSMUSG00000113313, Zscan26, Zkscan8, Or2w4, H2ac13, H2bc13, ENSMUSG00000105014,
H2ac14-ps, ENSMUSG00000105238, H2bc14, H4c11, H3c11, Gm11292, H2bc12, H2ac12, ENSMUSG00000104608, Vmn1r213, Vmn1r222, Gm11333, Zfp322a, C230035I16Rik, ENSMUSG00000113440, ENSMUSG00000104750, H4c8, Gm11335, H3c7, H2bc9, H3c6, H2bc8, H2ac8, ENSMUSG00000104771, H2bc6,
ENSMUSG00000080741, H4c3, H3c3, H2bc3, H2ac5-ps, ENSMUSG00000106595, H1f1, H3c1, Mrs2, Cdkal1, Gm11376, ENSMUSG00000113883, Slc22a23, Gm47157, Fam217a, Rpp40, Gm48746, ENSMUSG00000114746, ENSMUSG00000100760, Snrnp48, Bmp6, Bloc1s5, Gm47400, Gm47530, Slc35b3,
ENSMUSG00000096932, ENSMUSG00000114491, Gm9979, Gcnt2, ENSMUSG00000114662, Pak1ip1, A730081D07Rik, Nedd9, Gm26877, Tmem170b, Phactr1, Tbc1d7, Sirt5, Gm33489, Gm33630, Gm47805, Cap2, ENSMUSG00000114752, Fam8a1, Dek, Rnf144b, ENSMUSG00000095214, Rpl17-ps6, Bicd2, Ippk,
Iars1, Spin1, Gm47554, Gm32834, Shc3, Gadd45g, Nfil3, Simc1, Higd2a, Nop16, Rnf44, Uimc1, Fam193b, Pcbd2, Cxcl14, Gm48176, 1700066J03Rik, Ubqln1, Hnrnpk, Rmi1, Gm34672, ENSMUSG00000021557, Spata31d1b, ENSMUSG00000080666, Dapk1,
Gm3325, Gm5141, Ptch1, Gm30709, Ercc6l2, Prxl2c, Gm4935, Zfp369, Zfp640, Uqcrb, Ramacl, Zfp759, Zfp457, Zfp595, Zfp874b, Zfp87, Gm26965, Zfp748, 9430065F17Rik, Zfp85, Zfp273, Srd5a1, Nsun2, ENSMUSG00000113299, Gm48819,
1700100L14Rik, Ice1, Irx2, ENSMUSG00000093587, Lpcat1, ENSMUSG00000080966, Zfp72, Zfp825, Gm49763, Gm46430, Pcsk1, Rhobtb3, Arsk, Skic3, Fam81b, Slf1, 2210408I21Rik, Arb2a, Gm28526, Lysmd3, Gm48155, Mef2c, ENSMUSG00000114379, Gm17750, Tmem161b,
A230107N01Rik, Ccnh, Rasa1, Snord138, Vcan, ENSMUSG00000089070, Gm29680, Gm37054, Rps23, Mtx3, Homer1, Jmy, Gm36991, Gm32351, Otp, Wdr41, Pde8b, Gm48730, Poc5, Fam169a, Hexb, ENSMUSG00000097932, ENSMUSG00000114425, 2310005E17Rik, Fcho2,
Mccc2, Gm29341, Pik3r1, Gm47007, Mast4, Nln, Sgtb, Trappc13, Trim23, Shld3, Rgs7bp, Rnf180, Htr1a, Kif2a, Smim15, Elovl7, ENSMUSG00000086201, Gpbp1, Setd9-ps, Gm15287, Ankrd55, Slc38a9, Cdc20b, Mir449c, Gm47463,
Pelo, Gm10734, Isl1, Parp8, ENSMUSG00000086709, 4833420G17Rik, Gm3115, 2610042L04Rik, ENSMUSG00000079379, LOC139441152, Gm3667, Gm10406, Gm3727, Rpp14, Cfap20dc, 4930455B14Rik, Gm18071, Gm48438, ENSMUSG00000089785, Gm48600, Gm48603, Ptprg, Fezf2, Gm48526, Atxn7,
Or2t1, ENSMUSG00000114789, Thrb, Rpl15, Nkiras1, Ube2e2, Gm21738, Gng2, Ppp3cb, 1810062O18Rik, Usp54, ENSMUSG00000099966, Sec24c, Vcl, Samd8, Vdac2, ENSMUSG00000114205, Gm10248, ENSMUSG00000090381, Rps24, Gm47906, ENSMUSG00000072686, Zcchc24, Crb1-ps, Gm2178,
Slmap, Arf4, ENSMUSG00000090861, Il17rd, Ccdc66, Gm48005, Actr8, Nisch, Bap1, Phf7, Ankrd28, Ncoa4, Gm23946, ENSMUSG00000115813, Drgx, Mapk8, Wapl, Ccser2, Ghitm, Gm17155, ENSMUSG00000089901, ENSMUSG00000115521, Txndc16, Gpr137c, Gnpnat1,
4930527F14Rik, Gm41144, Gm15222, Rubie, Samd4, ENSMUSG00000115100, Wdhd1, Socs4, Gm49150, Gm41148, Gm35360, Gm49303, Tmem260, Gm49120, Otx2, Otx2os1, Gm49154, Gm49156, Gm49204, Armh4, Gm8417, Tlr11, Tep1, Gm26782, Mettl17,
Hnrnpc, Supt16, ENSMUSG00000097533, Mettl3, ENSMUSG00000089469, Traj42, Traj41, Traj34, Traj33, Traj32, Traj15, Traj14, Traj13, Lrp10, ENSMUSG00000115767, Prmt5, Homez, Bcl2l2, Gm20521, Slc22a17, Il25, Ngdn, Zfhx2, Thtpa, Jph4,
Pck2, Psme1, Mphosph8, Pspc1, Zmym2, Il17d, Xpo4, Zdhhc20, Gm25614, Gm19716, Nup58, Dleu2, ENSMUSG00000097997, ENSMUSG00000098626, Ints6, Gm47505, Fdft1, Fam167a, Msra, Gm20111, Fbxo16, Stmn4, Dpysl2, Gm5464, ENSMUSG00000114697,
Ebf2, ENSMUSG00000093744, Gm6878, Kctd9, Cdca2, Stc1, ENSMUSG00000114833, Rhobtb2, Slc39a14, Gm4606, Lpar6, Gm49131, Gm4278, Siah3, Cog3, Tpt1, Gm4285, ENSMUSG00000080402, Naa16, Kbtbd6, ENSMUSG00000115455, Gm49199, Gm23225, Klhl1, Klf12,
ENSMUSG00000115821, Uchl3, Lmo7, ENSMUSG00000053821, Cln5, Fbxl3, Slain1, ENSMUSG00000093192, Ednrb, 4930432J09Rik, Pou4f1, ENSMUSG00000115432, Rbm26, Ndfip2, Gm6145, ENSMUSG00000088802, Dct, Gpr180, ENSMUSG00000115774, Gm27198, Cldn10, Mbnl2, Zic2, 2610035F20Rik, Pcca,
Tmtc4, Fbxo4, Plcxd3, ENSMUSG00000115132, Cplane1, Slc1a3, Ranbp3l, Lmbrd2, Skp2, Dnajc21, Gm49106, Gm49107, Gm49240, Mtmr12, Golph3, 1810049J17Rik, Cdh10, ENSMUSG00000084873, Gm35496, Gm49685, Cdh12, Cdh18, Gm49191, Gm6330, Gm49233,
Dnah5, Gm26163, Ropn1l, Gm49208, Cct5, Atpsckmt, ENSMUSG00000115063, Sdc2, Mtdh, Rida, Pop1, BC048602, Fbxo43, Polr2k, ENSMUSG00000115834, Grhl2, Gm16136, Ncald, Gm8705, Klf10, 2310043O21Rik, Gm49097, Dpys, Angpt1, Trhr,
Ebag9, Gm49198, Utp23, Dscc1, Col14a1, Zhx2, Derl1, Mtss1, Sqle, Gm49497, Gm20740, Gm49241, Gm27153, Gm19199, Ly6h, Zfp41, ENSMUSG00000099034, Gm15945, Mafa, Zc3h3, Pycr3, Puf60, Sharpin, Maf1, Scrt1,
Tonsl, Gm20688, Myh9, Foxred2, Gm49490, Card10, Triobp, Ankrd54, Polr2f, 1700088E04Rik, Pla2g6, Maff, Gtpbp1, Dnal4, Syngr1, Grap2, Sack1f, Mrtfa, 4930483J18Rik, Mchr1, Slc25a17, Xpnpep3, St13, L3mbtl2, Rangap1,
Gm5805, Snu13, Srebf2, Gm49502, Smim45, Cyp2d22, Tcf20, Gm29019, Nfam1, Serhl, Poldip3, Rnu12, Efcab6, Pnpla3, Mir6392, Lncppara, Pim3, Mlc1, Dennd6b, Ppp6r2, Ncaph2, Lmf2, Chkb, ENSMUSG00000079242, Gm44502,
Alg10, Mir7648, ENSMUSG00000116428, Kif21a, Abcd2, Slc2a13, Muc19, ENSMUSG00000065911, Zcrb1, Pphln1, Prickle1, Adamts20, Tmem117, Ano6, ENSMUSG00000097643, 4833422M21Rik, Slc38a1, Slc38a2, Gm38144, Tmem106c, Pfkm, Ccdc184, Or10ad1, Gm44579, Snora2b,
Prkag1, Tuba1b, ENSMUSG00000116223, Tuba1a, Gm49450, Mcrs1, 1700120C14Rik, Fmnl3, Aqp6, Racgap1, Asic1, ENSMUSG00000090500, Larp4, Atf1, Tmt1a, Smagp, AU021063, Nr4a1, Atg101, ENSMUSG00000105581, Pfdn5, Sp7, Map3k12, Tarbp2, Cbx5,
Hnrnpa1, Copz1, Zfp385a, Pde1b, Zfp263, Zfp597, Dnaja3, Nmral1, Cdip1, Ubald1, Nagpa, ENSMUSG00000008658, ENSMUSG00000116525, Gm49448, Dexi, Socs1, Litaf, ENSMUSG00000088543, Zc3h7a, ENSMUSG00000085732, Mir365-1, Pla2g10, Mpv17l, Pdxdc1, Abcc1,
Snai2, Prkdc, Mcm4, Cebpd, Yars2, Dnm1l, Fgd4, Top3b, Mapk1, Ccdc116, Ydjc, Ube2l3, Hic2, Gm49573, Snap29, Pi4ka, Lztr1, Thap7, Gm49785, Slc7a4, Dgcr6, Dgcr8, Cdc45, Ufd1, Hira,
Mrpl40, Klhl24, Yeats2, Eif2b5, Fam131a, Magef1, 2510009E07Rik, Gm49607, Liph, ENSMUSG00000098043, Tra2b, Etv5, ENSMUSG00000084439, A230028O05Rik, Fgf12, Gm32679, ENSMUSG00000097621, Atp13a3, Gm49404, Gm46560, ENSMUSG00000116793, Senp5, Pigx, Cep19, Wdr53,
Fbxo45, Rnf168, Tnk2, Lrch3, Snx4, Zfp148, Kalrn, Gm23518, Sema5b, ENSMUSG00000086324, Wdr5b, Cox17, ENSMUSG00000095464, Tmem39a, Igsf11, Gm36939, ENSMUSG00000099168, Gap43, Gm49735, Ccdc191, Gramd1c, Naa50, Atp6v1a, Usf3, Rmp64,
Abhd10, 6430553K19Rik, Gm49770, Dzip3, ENSMUSG00000022639, 1700116B05Rik, Alcam, Cep97, Tfg, Or5h23, Or5ac20, Epha6, ENSMUSG00000089685, Gm25986, Arl13b, Gm22769, 4930453N24Rik, Zfp654, Cggbp1, ENSMUSG00000107073, 4931420L22Rik, Robo2, Rbm11, 4930578N18Rik, Mir99ahg,
Gm21816, ENSMUSG00000102344, Mir125b-2, ENSMUSG00000102854, ENSMUSG00000102562, D16Ertd472e, ENSMUSG00000088249, Gabpa, Atp5pf, Gm32865, Cct8, B130034C11Rik, Bach1, ENSMUSG00000055972, Gm33255, 4930553J12Rik, Krtap13-24, Krtap14, Scaf4, Hunk, Gm49613, Ifnar1, Tmem50b, Donson, Gm10785,
Itsn1, Cryzl1, ENSMUSG00000051297, Runx1, Morc3, ENSMUSG00000116927, Dyrk1a, Psmg1, Gm49953, Lca5l, Gm49907, B230307C23Rik, ENSMUSG00000097874, Scaf8, Gm29719, Gm49632, Sft2d1, 4930506C21Rik, Gm49987, T2, 6530411M01Rik, 4930452A19Rik, Prkn, Pacrg, Gm24794,
Wtap, Gm34567, Thbs2, Dynlt2a3, Ermardl2, Dll1, Tbp, Psmb1, ENSMUSG00000116934, BC002059, Zfp960, Gm5165, Riok2, Gm53028, Lix1, Ppp2r1a, Gm49761, Zfp160, Zfp53, Gm50433, Zfp948, Zfp943, Zfp942, Zfp944, Zfp758,
ENSMUSG00000098164, Zfp945, Zfp40, Vmn2r-ps133, 6330415G19Rik, Zfp13, Bicdl2, Hcfc1r1, Thoc6, Gm53023, Paqr4, Flywch1, Gm16275, Flywch2, Elob, Kctd5, Pdpk1, Atp6v0c, Ccnf, Pgp, Mlst8, Gm50062, ENSMUSG00000080342, Zfp598, Spsb3,
Nubp2, Jpt2, Uqcc4, Ube2i, 4930541O19Rik, Gm50312, Ciao3, Wdr24, Wdr90, Mettl26, Rab11fip3, Fam234a, Crebrf, Gm17382, Kifc5b, Itpr3, Lemd2, Hmga1, Gm49774, Nudt3, Fance, Fkbp5, Slc26a8, Stk38, Pim1,
Gm26885, Ccdc167, ENSMUSG00000117434, ENSMUSG00000117962, ENSMUSG00000094785, ENSMUSG00000118284, Gm50218, Ndufv3, Pknox1, ENSMUSG00000093323, Gm50455, Akap8l, Wiz, Zfp811, Gm26693, Zfp763, Zfp414, Marchf2, Cd320, Kifc1, Daxx, BC051226, Mir219a-1, Col11a2, Brd2,
H2-DMa, Psmb8, Tsbp1, ENSMUSG00000082103, Neu1, 1110038B12Rik, Gm25744, Hspa1l, Hspa1a, Csnk2b, Gpank1, Bag6, Prrc2a, Gm17705, Ddx39b, Ier3, Flot1, Mdc1, 2310061I04Rik, Gm16279, Abcf1, Zfp57, Or2h2, H2-M3, Or14j3,
ENSMUSG00000106106, Tnfrsf21, Slc25a27, Cyp39a1, Enpp5, ENSMUSG00000096425, Hsp90ab1, 1600014C23Rik, F630040K05Rik, Gtpbp2, Polr1c, Yipf3, Dlk2, Zfp318, Slc22a7, Mir6976, Srf, Mrpl2, Klc4, Gm25201, Kif6, ENSMUSG00000117009, ENSMUSG00000102212, Satb1, Kat2b,
Sgo1, Gm37966, 1700025K24Rik, Chaf1a, Fem1a, Ticam1, Uhrf1, Kdm4b, Catsperd, Lonp1, Gtf2f1, ENSMUSG00000109739, Gpr108, Trip10, Gm17133, 4930583I09Rik, Twsg1, Ndufv2, Arhgap28, Myl12b, Lpin2, Wdr43, ENSMUSG00000117637, Alk, Gm31328

Transcription factor: Pou3f2 (POU domain, class 3, transcription factor 2)
